abnormal subarachnoid space morphology
Mus musculus, Mouse Genome Informatics, Mammalian Phenotype annotations of single-gene genotypes

any structural anomaly of the space between the arachnoid and pia mater that is traversed by fibrous trabeculae and contains cerebrospinal fluid

Identifier: MP:0009027
Synonyms: abnormal cavum subarachnoideum morphology; abnormal leptomeningeal space morphology; abnormal spatium subarachnoideum morphology; abnormal subarachnoid cavity morphology
Parent terms: is a abnormal meninges morphology

Genes whose perturbation gives this phenotype (1):
- hy1 (hydrocephalus 1): hy1/hy1
